Organism: Saccharomyces cerevisiae S288C
Source: Alliance of Genome Resources disease annotations
Evidence codes: IEA electronic annotation

Associated genes (12):
- BNI4 (Bni4p): implicated via orthology, IEA based on PHACTR1 (Hsa)
- PLC1 (phosphatidylinositol phospholipase C): implicated via orthology, IEA based on Plcd1 (Rno)
- NCP1 (NADPH--hemoprotein reductase): marker via orthology, IEA based on Por (Rno)
- ADO1 (adenosine kinase): implicated via orthology, IEA based on Adk (Rno)
- CTT1 (catalase T): marker via orthology, IEA based on Cat (Rno)
- TRX3 (Trx3p): marker via orthology, IEA based on TXN (Hsa)
- MET12 (methylenetetrahydrofolate reductase (NAD(P)H) MET12): implicated via orthology, IEA based on MTHFR (Hsa)
- CTA1 (catalase A): marker via orthology, IEA based on Cat (Rno)
- TRX2 (thioredoxin TRX2): marker via orthology, IEA based on TXN (Hsa)
- TRX1 (thioredoxin TRX1): marker via orthology, IEA based on TXN (Hsa)
- MET13 (methylenetetrahydrofolate reductase (NAD(P)H) MET13): implicated via orthology, IEA based on MTHFR (Hsa)
- ARH1 (NADPH-adrenodoxin reductase): marker via orthology, IEA based on FDXR (Hsa)

Further genes annotated to more specific terms (284):
DNM1, HMG2, TOK1, SMK1, TFS1, CMD1, TDH3, CCC2, RAD50, YJR096W, ATS1, SSA2, RNA1, SDH2, MLC2, TIF3, YPK2, HXK1, VPS70, ENO1, OGG1, ARE1, KEX2, TOR2, CYC8,
CDC24, RAS2, COF1, PDI1, CKA1, FKH1, HST2, PHO8, HXK2, PMC1, POL4, NMA1, SCH9, SNF4, MGE1, NPL3, GCY1, NMA2, BPT1, HDA1, CKB1, EUG1, SSA3, HEM2, PEP4,
UBR2, GPA1, YPL088W, MGM1, HIR1, TMA108, ERR1, ARE2, BNA2, HMG1, BNA5, TRZ1, FMO1, YOL075C, LRO1, GRE3, TPM1, PCP1, KAR2, DAL80, RPS6B, GLR1, NAB3, SST2, YFR006W,
FRE7, RAD26, SSE2, FOX2, ACT1, KIN28, RHO1, UGA1, MDH3, HSP60, FAT1, YPK3, TDH2, SOD2, CIT3, NMA111, CNA1, AAT1, LRG1, FIS1, RLM1, CDC19, GAT1, PET9, HTA1,
ATP16, STE4, ALD6, ZWF1, ARC1, TDH1, ISU2, TEP1, GPA2, YLL053C, POR2, MYO1, RAD3, ERR2, GPX2, OLI1, COX2, GTT2, FZO1, PTP1, LTE1, HST1, PTP3, VVS1, RAD51,
RAD57, AAC1, HYP2, POL30, YLR179C, DYS1, AAH1, RAD2, HSP82, STE6, ALD2, TYE7, ATG8, ALT1, AIP1, SMP1, BUD2, SAH1, IRC24, TOP2, RAD9, HSC82, TOR1, YPK1, AAT2,
BOR1, CKA2, HOS2, SKO1, ENT1, GPX1, YRB1, DCK1, SCO1, MHT1, YVC1, YNR065C, VMR1, FRE8, APL2, CIT2, NRE1, PYK2, MDH1, TRM5, PEP1, MIS1, ALT2, YAP1802, COX15,
MCM1, PET191, RPD3, UBR1, GLN1, ADE3, COX4, LTP1, DIA4, RIM11, ORM2, RAS1, HOS4, HOS1, ULA1, AAC3, RGS2, DYN2, CDC33, HIR2, NGK1, SUI2, YPK9, COX12, TIF4631,
SSA1, HYR1, AMD1, GLK1, APL1, VTH2, RCM1, YLR001C, CDC21, EMI2, ABF2, SFK1, HOG1, ENO2, LSM4, ALD3, YPR1, PHO85, PKC1, SOD1, HEM1, VPS73, AQY1, HFD1, MRK1,
YJL070C, TIF4632, SBA1, MUS81, RPS6A, ISU1, GCN2, YML131W, ANB1, NPP2, VPS30, CCH1, ERR3, CYS4, GZF3, FOL2, CKB2, SSA4, SCL1, SCP1, FRE5, BUD23, MDH2, YCF1, TRE2,
ALD4, MLC1, SAM4, COA6, NOP2, ALD5, SIR2, YNR064C, RDI1, ENT2, ARA1, CIT1, LIA1, SDH4, VTH1, EST2, YCR099C, HMX1, YNK1, CPA2, ATP1, ERG10, CAR1, RMT2, KSS1,
FUS3, AIM14, ATG7, CMP2, GSH1, VPS1, NPP1, CTS2, HMS1

Disease: artery disease
A vascular disease that is located in an artery.
Identifier: DOID:0050828
Synonyms: arterial disease; arterial disorder
Parent terms: is a vascular disease
Child terms with annotated genes: arterial calcification of infancy (4); peripheral artery disease (3); hypertension (153); arteriosclerosis (146); renal artery disease (3); coronary artery disease (119); carotid artery disease (16); cerebral arterial disease (39); aortic disease (76); pulmonary artery disease (2); Hypotension (1); Arterial Occlusive Diseases (147)
